Set: LB831-BLC
Species: Homo sapiens
Database: Harmonizome dataset Sanger Dependency Map Cancer Cell Line Proteomics
Link: https://cellmodelpassports.sanger.ac.uk/passports/SIDM00181
Set type: cell line
Association: gene-cell line associations by differential expression of genes across cell lines
Measurement: protein expression by mass spectrometry

Higher abundance (98):
- ABCD3 (ATP binding cassette subfamily D member 3)
- ABHD12 (abhydrolase domain containing 12, lysophospholipase)
- ACSL4 (acyl-CoA synthetase long chain family member 4)
- ADGRE5 (adhesion G protein-coupled receptor E5)
- AP2B1 (adaptor related protein complex 2 subunit beta 1)
- AP2M1 (adaptor related protein complex 2 subunit mu 1)
- AP2S1 (adaptor related protein complex 2 subunit sigma 1)
- ARMCX3 (armadillo repeat containing X-linked 3)
- ATP1B3 (ATPase Na+/K+ transporting subunit beta 3)
- B4GALT5 (beta-1,4-galactosyltransferase 5)
- BCKDK (branched chain keto acid dehydrogenase kinase)
- BTN2A1 (butyrophilin subfamily 2 member A1)
- CAPN7 (calpain 7)
- CCDC71L (coiled-coil domain containing 71 like)
- CD14 (CD14 molecule)
- CD81 (CD81 molecule)
- CDKAL1 (CDKAL1 threonylcarbamoyladenosine tRNA methylthiotransferase)
- CEPT1 (choline/ethanolamine phosphotransferase 1)
- COL12A1 (collagen type XII alpha 1 chain)
- COLGALT1 (collagen beta(1-O)galactosyltransferase 1)
- COLGALT2 (collagen beta(1-O)galactosyltransferase 2)
- CTSA (cathepsin A)
- DAD1 (defender against cell death 1)
- ECE1 (endothelin converting enzyme 1)
- FAM50A (family with sequence similarity 50 member A)
- FARS2 (phenylalanyl-tRNA synthetase 2, mitochondrial)
- FBLN1 (fibulin 1)
- FKBP8 (FKBP prolyl isomerase 8)
- FN1 (fibronectin 1)
- FSTL1 (follistatin like 1)
- GATB (glutamyl-tRNA amidotransferase subunit B)
- GATC (glutamyl-tRNA amidotransferase subunit C)
- GLMN (glomulin)
- GNA11 (G protein subunit alpha 11)
- GNA13 (G protein subunit alpha 13)
- GNB1 (G protein subunit beta 1)
- GPX8 (glutathione peroxidase 8 (putative))
- H2AC3P (H2A clustered histone 3, pseudogene)
- HEG1 (heart development protein with EGF like domains 1)
- IER3IP1 (immediate early response 3 interacting protein 1)
- IGF2R (insulin like growth factor 2 receptor)
- ISCA1 (iron-sulfur cluster assembly 1)
- ITGA1 (integrin subunit alpha 1)
- ITGA5 (integrin subunit alpha 5)
- ITGB1 (integrin subunit beta 1)
- ITGB6 (integrin subunit beta 6)
- L1CAM (L1 cell adhesion molecule)
- LMAN1 (lectin, mannose binding 1)
- LMAN2L (lectin, mannose binding 2 like)
- LMNB2 (lamin B2)
- LOC105373020 (uncharacterized LOC105373020)
- LRRC7 (leucine rich repeat containing 7)
- LRRC8E (leucine rich repeat containing 8 VRAC subunit E)
- MGAT1 (alpha-1,3-mannosyl-glycoprotein 2-beta-N-acetylglucosaminyltransferase)
- MOGS (mannosyl-oligosaccharide glucosidase)
- MTPAP (mitochondrial poly(A) polymerase)
- MTR (5-methyltetrahydrofolate-homocysteine methyltransferase)
- MYO1C (myosin IC)
- NEU1 (neuraminidase 1)
- NEXN (nexilin F-actin binding protein)
- NRAS (NRAS proto-oncogene, GTPase)
- NUP107 (nucleoporin 107)
- NUP133 (nucleoporin 133)
- NUP153 (nucleoporin 153)
- NUP160 (nucleoporin 160)
- NUP205 (nucleoporin 205)
- NUP37 (nucleoporin 37)
- NYAP1 (neuronal tyrosine phosphorylated phosphoinositide-3-kinase adaptor 1)
- OSTC (oligosaccharyltransferase complex non-catalytic subunit)
- PGRMC2 (progesterone receptor membrane component 2)
- PNPLA6 (patatin like domain 6, lysophospholipase)
- PPOX (protoporphyrinogen oxidase)
- PRAF2 (PRA1 domain family member 2)
- PTPRK (protein tyrosine phosphatase receptor type K)
- RAB18 (RAB18, member RAS oncogene family)
- RAB32 (RAB32, member RAS oncogene family)
- RBP1 (retinol binding protein 1)
- RNF5 (ring finger protein 5)
- RPN1 (ribophorin I)
- SCAMP4 (secretory carrier membrane protein 4)
- SEC22B (SEC22 homolog B, vesicle trafficking protein)
- SEC63 (SEC63 protein translocation regulator)
- SLC4A7 (solute carrier family 4 member 7)
- SOD2 (superoxide dismutase 2)
- SRCIN1 (SRC kinase signaling inhibitor 1)
- STT3A (STT3 oligosaccharyltransferase complex catalytic subunit A)
- STX4 (syntaxin 4)
- STXBP3 (syntaxin binding protein 3)
- SUN2 (Sad1 and UNC84 domain containing 2)
- TFRC (transferrin receptor)
- TMEM43 (transmembrane protein 43)
- TMX3 (thioredoxin related transmembrane protein 3)
- TNC (tenascin C)
- UTRN (utrophin)
- VASN (vasorin)
- YIPF5 (Yip1 domain family member 5)
- ZBTB18 (zinc finger and BTB domain containing 18)
- ZBTB21 (zinc finger and BTB domain containing 21)

Lower abundance (98):
AAGAB, AAMP, ADD1, AFF1, ANP32A, BAIAP2L1, BCCIP, BRK1, BYSL, C8orf33, CBR4, CBX2, CCDC22, CCNT1, CDC42EP5, CDYL, CEP131, CNOT3, COG7, COMMD2, CWF19L1, DCP1A, DCPS, DCUN1D5, DOHH,
DPY30, ECHDC3, EDC4, EWSR1, EXOC8, FBXL18, GPS1, GSR, HAUS6, HIF1AN, HIP1R, HNRNPLL, IDH1, IL16, INVS, ITFG1, KLC4, KNOP1, LAGE3, LOC100418640, MAT2A, MBNL1, MCEE, METAP1, MOB4,
MX2, MYCBP2, NACA2, NCK1, NEK9, NSMCE4A, OSBPL3, PAIP1, PARK7, PCBP1, PDCL3, PDS5A, PGD, PLEKHA6, PMM2, PNKP, POLE4, PPM1G, PPP1R7, PPP5C, PRCC, PRKD2, PYCR1, SGTB, SIDT2,
SNAP25, SPN, SSB, STRN, SUGP1, TCEA1, TDP2, TRMT112, TRPC3, TTC4, TTF2, TXLNA, UBA3, UBE2R2, UBE2S, UBE2V2, UBXN7, USP37, USP47, WDR17, XPO5, YIPF1, ZNF830
